Organism: Homo sapiens
Source: Probes & Drugs

Targets (8):
- ADORA3 (adenosine A3 receptor): agonist; biochemical pActivity 8.95; cellular pActivity 9.14
- ADORA2A (adenosine A2a receptor): agonist; biochemical pActivity 5.95; cellular pActivity 6.84
- ADORA1 (adenosine A1 receptor): agonist; biochemical pActivity 7.29; cellular pActivity 7.29
- HTR2C (5-hydroxytryptamine receptor 2C): biochemical pActivity 5.27; cellular pActivity 5.27
- SLC29A1 (solute carrier family 29 member 1 (Augustine blood group)): biochemical pActivity 4.55
- ADORA2B (adenosine A2b receptor): biochemical pActivity 7.25
- HTR2B (5-hydroxytryptamine receptor 2B): biochemical pActivity 5.97; cellular pActivity 5.97
- RXFP1 (relaxin family peptide receptor 1): biochemical pActivity 4.8

Compound: piclidenoson
